spinal nerve root
Danio rerio, FishEnrichr library Anatomy GeneRIF Predicted zscore

Set type: genes predicted for the term from their co-expression with genes already linked to it

Genes (54):
wwtr1, lrp5, hmcn2, lama5, mmp11a, vgll4b, myo1cb, kdm6ba, csf3a, kank2, myh10, ahr2, heg1, itgb1a, trpv4, mmp15b, mmp15a, prdm1a, pmaip1, prdm5, notch1b, rock2a, cdon, jag1b, fn1a,
foxc1b, hey1, nrarpa, adgrg6, itga8, vcanb, myo1b, flt4, boc, col12a1a, gpr132b, sox9a, prrx1b, angptl2b, fgfr2, klf6a, hapln1a, cdh5, kremen1, cdh11, dusp6, fbn3, cldnb, hes4, tgfb2,
tgfb3, pdgfra, tgfb1a, ltbp3
